microRNA set: Sprr1a
Species: Mus musculus
Database: miEAA, NPInter mature

microRNAs (12):
mmu-miR-1193-3p, mmu-miR-1894-3p, mmu-miR-541-5p, mmu-miR-3473a, mmu-miR-1931, mmu-miR-463-3p, mmu-miR-300-3p, mmu-miR-185-5p, mmu-miR-493-3p, mmu-miR-882, mmu-miR-673-3p, mmu-miR-129-2-3p
